Relations of Homo sapiens ALG1L1P in curated interaction databases, through Pathway Commons

ALG1L1P interacts with ARAP3 (BioGRID) [PMID 33961781]; DDB2 (BioGRID) [PMID 33961781]; ESRP2 (BioGRID) [PMID 33961781]; FAM171A2 (BioGRID) [PMID 33961781]; RGL3 (BioGRID) [PMID 33961781].